GO term: sperm DNA decondensation
Species: Drosophila melanogaster
Database: Gene Ontology annotations
Description: Unwinding of the condensed nuclear chromatin of an inactive male pronucleus after fertilization.
Identifier: GO:0035041
Synonyms: sperm chromatin decondensation
Parent terms: is a chromatin organization; part of male pronucleus assembly
Aspect: biological process
Evidence codes: IDA direct assay; IMP mutant phenotype

Genes annotated directly (10):
- dhd (deadhead): involved in, IMP PMID:27876811
- P32 (P32): involved in, IDA PMID:25228646
- Chd1 (Chromodomain-helicase-DNA-binding protein 1): involved in, IMP PMID:17717186
- Nlp (Nucleoplasmin): involved in, IDA PMID:25228646
- Iswi (Imitation SWI): involved in, IMP PMID:26549447
- snky (sneaky): involved in, IMP PMID:27876811
- Nph (Nucleophosmin): involved in, IDA PMID:25228646
- Hira (hira): involved in, IMP PMID:10837127; IMP PMID:11735001; IMP PMID:15988027; IMP PMID:17967064
- mamo (maternal gene required for meiosis): involved in, IMP PMID:17600690
- Nap1 (Nucleosome assembly protein 1): involved in, IDA PMID:25228646
